# varicosity

Organism: Homo sapiens
Source: Gene Ontology annotations
Aspect: cellular component
Evidence codes: IEA electronic annotation; ISS sequence or structural similarity

Non-terminal inflated portion of the axon, containing the specialized apparatus necessary to release neurotransmitters.

Genes annotated directly (1):
- CRHBP (corticotropin releasing hormone binding protein): located in, ISS

Genes annotated directly: located in, IEA (6):
- UCN3 (urocortin 3)
- DAGLA (diacylglycerol lipase alpha)
- MAP1B (microtubule associated protein 1B)
- BIN1 (bridging integrator 1)
- UCN (urocortin)
- SLITRK1 (SLIT and NTRK like family member 1)

Identifier: GO:0043196
Parent terms: is a cellular anatomical structure; part of main axon
